Disease: phosphoribosylpyrophosphate synthetase superactivity
Species: Mus musculus
Database: Alliance of Genome Resources disease annotations
Description: An inherited metabolic disorder characterized by increased synthesis of phosphoribosylpyrophosphate resulting in increased production of uric acid and purine that has material basis in X-linked recessive inheritance of mutations in PRPS1 on Xq22.3 that result in increased activity of the gene. The mild form of the disease has late-juvenile or early adult onset while the more severe form has infantile or early-childhood onset.
Identifier: DOID:0111260
Synonyms: gout, PRPS-related; PRPP synthetase superactivity; PRPS1 superactivity
Parent terms: is a X-linked recessive disease; is a purine-pyrimidine metabolic disorder
Evidence codes: IEA electronic annotation

Associated genes (2):
- Prps1l3 (phosphoribosyl pyrophosphate synthetase 1-like 3): implicated via orthology, IEA based on PRPS1 (Hsa)
- Prps1 (phosphoribosyl pyrophosphate synthetase 1): implicated via orthology, IEA based on PRPS1 (Hsa)
